# dendriole

Organism: Rattus norvegicus
Source: Gene Ontology annotations
Aspect: cellular component
Evidence codes: ISO sequence orthology; ISS sequence or structural similarity

Small dendrites that makes up a brush structure found as the terminal specialization of a dendrite of a unipolar brush cell (UBC).

Genes annotated directly (3):
- Grm1 (glutamate metabotropic receptor 1): is active in, ISO | located in, ISS; ISO
- Calb2 (calbindin 2): located in, ISS; ISO
- Lrrc15 (leucine rich repeat containing 15): is active in, ISO | located in, ISO

Identifier: GO:0044293
Parent terms: is a dendrite terminus
